Organism: Canis lupus familiaris
Source: Gene Ontology annotations
Aspect: biological process
Evidence codes: IBA biological aspect of ancestor; IEA electronic annotation

Genes annotated directly (3):
- DNAJC10 (DnaJ heat shock protein family (Hsp40) member C10): involved in, IBA; IEA
- ERN1 (endoplasmic reticulum to nucleus signaling 1): involved in, IBA; IEA
- ERN2 (endoplasmic reticulum to nucleus signaling 2): involved in, IBA; IEA

Genes annotated directly: involved in, IEA (5):
- TSLIG1 (tRNA splicing ligase complex subunit 1)
- PTPN1 (protein tyrosine phosphatase non-receptor type 1)
- HSPA5 (heat shock protein family A (Hsp70) member 5)
- PARP16 (poly(ADP-ribose) polymerase family member 16)
- VAPB (VAMP associated protein B and C)

GO term: IRE1-mediated unfolded protein response
The series of molecular signals mediated by the endoplasmic reticulum stress sensor IRE1 (Inositol-requiring transmembrane kinase/endonuclease). Begins with activation of IRE1 in response to endoplasmic reticulum (ER) stress, and ends with regulation of a downstream cellular process, e.g. transcription. One target of activated IRE1 is the transcription factor HAC1 in yeast, or XBP1 in mammals; IRE1 cleaves an intron of a mRNA coding for HAC1/XBP1 to generate an activated HAC1/XBP1 transcription factor, which controls the up regulation of UPR-related genes. At least in mammals, IRE1 can also signal through additional intracellular pathways including JNK and NF-kappaB.
Identifier: GO:0036498
Synonyms: endoplasmic reticulum unfolded protein response; IRE1 signaling; IRE1 branch of UPR; UPR signaling by IRE1 stress sensor
Parent terms: is a endoplasmic reticulum unfolded protein response
